shbg
Homo sapiens, Harmonizome dataset GeneRIF Biological Term Annotations

A glycoprotein migrating as a beta-globulin. Its molecular weight, 52,000 or 95,000-115,000, indicates that it exists as a dimer. The protein binds testosterone, dihydrotestosterone, and estradiol in the plasma. Sex hormone-binding protein has the same amino acid sequence as ANDROGEN-BINDING PROTEIN. They differ by their sites of synthesis and post-translational oligosaccharide modifications.. http://en.wikipedia.org/wiki/Sex_hormone-binding_globulin (Experimental Factor Ontology, EFO_0003941)

Set type: biological term
Association: gene-biological term associations from literature-supported statements describing functions of genes
Measurement: association by literature curation

Genes (25):
ADIPOQ, APOA1, AR, CGA, COMT, CYP17A1, CYP19A1, CYP1B1, ESR1, GH1, GHRL, HNF4A, IGF1, IGFBP1, IGFBP3, INHA, INS, MAP2K1, MAP2K2, MAPK8, NR1I2, PPARG, SERPINA6, SHBG, TNF
